Regulon: AT1G69570 binding targets (part 2 of 2)
Species: Arabidopsis thaliana
Database: Plant Cistrome DAP-seq (O'Malley et al. 2016)
Family: C2C2dof
Product: Dof-type zinc finger DNA-binding family protein
GEO sample: GSM1925169
Assay: DAP-seq on native, methylated leaf genomic DNA
Peaks: 8594
Target rule: peak summit from 1,000 bp upstream to 200 bp downstream of the gene start

Genes with a peak near their start, continued:
AT4G13918, AT4G13990, AT4G14020, AT4G14090, AT4G14096, AT4G14250, AT4G14320, AT4G14330, AT4G14342, AT4G14380, AT4G14548, AT4G14990, AT4G15160, AT4G15242, AT4G15270, AT4G15420, AT4G15640, AT4G15650, AT4G15720, AT4G15830, AT4G15840, AT4G15990, AT4G16080, AT4G16090, AT4G16140,
AT4G16560, AT4G16580, AT4G16610, AT4G16750, AT4G16770, AT4G16800, AT4G17565, AT4G17660, AT4G17670, AT4G17720, AT4G17760, AT4G17960, AT4G18340, AT4G18450, AT4G18630, AT4G18720, AT4G18840, AT4G19060, AT4G19160, AT4G19180, AT4G19200, AT4G19360, AT4G19410, AT4G19530, AT4G19670,
AT4G19740, AT4G19830, AT4G19880, AT4G19950, AT4G20040, AT4G20095, AT4G20300, AT4G20970, AT4G21215, AT4G22160, AT4G22212, AT4G22350, AT4G22360, AT4G22440, AT4G22560, AT4G22758, AT4G22770, AT4G23040, AT4G23050, AT4G23110, AT4G23120, AT4G23370, AT4G23380, AT4G23390, AT4G23720,
AT4G23770, AT4G23870, AT4G23930, AT4G24420, AT4G24710, AT4G24970, AT4G25790, AT4G25870, AT4G26130, AT4G26483, AT4G26490, AT4G26540, AT4G26582, AT4G26660, AT4G26675, AT4G26950, AT4G27415, AT4G27450, AT4G27480, AT4G27560, AT4G27620, AT4G27885, AT4G27890, AT4G28080, AT4G28300,
AT4G28811, AT4G28840, AT4G29100, AT4G29103, AT4G29450, AT4G29654, AT4G30020, AT4G30040, AT4G30250, AT4G30350, AT4G30820, AT4G30940, AT4G31000, AT4G31030, AT4G31270, AT4G31290, AT4G31360, AT4G31450, AT4G31460, AT4G31640, AT4G31740, AT4G32020, AT4G32140, AT4G32360, AT4G32580,
AT4G32590, AT4G32600, AT4G32620, AT4G32670, AT4G32700, AT4G32785, AT4G32820, AT4G33040, AT4G33160, AT4G33370, AT4G33380, AT4G33440, AT4G33590, AT4G33960, AT4G33980, AT4G34220, AT4G34320, AT4G34400, AT4G34555, AT4G34588, AT4G34750, AT4G35320, AT4G35335, AT4G35540, AT4G35720,
AT4G35733, AT4G35985, AT4G35987, AT4G36180, AT4G36190, AT4G36270, AT4G36460, AT4G36520, AT4G36560, AT4G36590, AT4G36600, AT4G36840, AT4G36970, AT4G37100, AT4G37180, AT4G37210, AT4G37225, AT4G37235, AT4G37240, AT4G37510, AT4G37550, AT4G37660, AT4G37690, AT4G37860, AT4G38480,
AT4G38780, AT4G38781, AT4G38790, AT4G39040, AT4G39190, AT4G39470, AT4G39600, AT4G39750, AT4G39753, AT4G39790, AT4G39840, AT4G39865, AT4G39870, AT4G39985, AT5G01020, AT5G01030, AT5G01170, AT5G01200, AT5G01365, AT5G01445, AT5G01660, AT5G01890, AT5G02330, AT5G02570, AT5G02580,
AT5G02760, AT5G02930, AT5G03130, AT5G03250, AT5G03310, AT5G03330, AT5G03460, AT5G03980, AT5G03990, AT5G04120, AT5G04550, AT5G04750, AT5G04885, AT5G05010, AT5G05030, AT5G05365, AT5G05790, AT5G05795, AT5G05830, AT5G05840, AT5G06020, AT5G06330, AT5G06570, AT5G06610, AT5G06670,
AT5G07020, AT5G07040, AT5G07260, AT5G07330, AT5G07360, AT5G07800, AT5G07810, AT5G07910, AT5G07940, AT5G08010, AT5G08139, AT5G08350, AT5G09345, AT5G09445, AT5G09460, AT5G09461, AT5G09462, AT5G09463, AT5G09800, AT5G10040, AT5G10278, AT5G10290, AT5G10350, AT5G10460, AT5G10570,
AT5G10650, AT5G10750, AT5G10890, AT5G11020, AT5G11130, AT5G11140, AT5G11325, AT5G11910, AT5G12043, AT5G12060, AT5G12890, AT5G12950, AT5G12970, AT5G13310, AT5G13370, AT5G13880, AT5G14370, AT5G14495, AT5G14770, AT5G14880, AT5G14940, AT5G15265, AT5G15270, AT5G15360, AT5G15560,
AT5G15640, AT5G15660, AT5G15790, AT5G15815, AT5G15820, AT5G15845, AT5G15870, AT5G15880, AT5G15948, AT5G15950, AT5G16010, AT5G16030, AT5G16360, AT5G16610, AT5G16680, AT5G16720, AT5G17070, AT5G17073, AT5G17270, AT5G17570, AT5G17590, AT5G17700, AT5G17730, AT5G17795, AT5G17840,
AT5G17847, AT5G17850, AT5G17980, AT5G18130, AT5G18260, AT5G18490, AT5G18661, AT5G18980, AT5G19060, AT5G19120, AT5G19700, AT5G19950, AT5G19960, AT5G20060, AT5G20100, AT5G20160, AT5G20810, AT5G20840, AT5G21030, AT5G21090, AT5G21970, AT5G22210, AT5G22310, AT5G22490, AT5G22530,
AT5G22780, AT5G22850, AT5G22920, AT5G22930, AT5G23100, AT5G23130, AT5G23170, AT5G23350, AT5G23360, AT5G23400, AT5G23405, AT5G23830, AT5G24220, AT5G24240, AT5G24250, AT5G24390, AT5G24600, AT5G24760, AT5G25050, AT5G25240, AT5G25280, AT5G25410, AT5G25590, AT5G26080, AT5G26090,
AT5G26260, AT5G26290, AT5G26300, AT5G26630, AT5G26730, AT5G26848, AT5G27220, AT5G27530, AT5G27930, AT5G28040, AT5G28400, AT5G30490, AT5G30495, AT5G33370, AT5G35160, AT5G35180, AT5G35470, AT5G35525, AT5G35610, AT5G35735, AT5G36200, AT5G36260, AT5G36925, AT5G37220, AT5G37250,
AT5G37310, AT5G37474, AT5G37478, AT5G37480, AT5G37840, AT5G37940, AT5G38010, AT5G38170, AT5G38212, AT5G38570, AT5G38690, AT5G38760, AT5G38820, AT5G38960, AT5G39250, AT5G39380, AT5G39471, AT5G39580, AT5G39581, AT5G39770, AT5G39785, AT5G39850, AT5G40150, AT5G40155, AT5G40270,
AT5G40540, AT5G40600, AT5G40700, AT5G40710, AT5G40720, AT5G40855, AT5G40860, AT5G40960, AT5G40970, AT5G41050, AT5G41060, AT5G41100, AT5G41180, AT5G41250, AT5G41620, AT5G41640, AT5G41650, AT5G41750, AT5G41960, AT5G42053, AT5G42170, AT5G42200, AT5G42250, AT5G42280, AT5G42350,
AT5G42360, AT5G42370, AT5G42405, AT5G42570, AT5G42660, AT5G42720, AT5G42930, AT5G43200, AT5G43210, AT5G43230, AT5G43390, AT5G43535, AT5G43755, AT5G43960, AT5G44080, AT5G44260, AT5G44306, AT5G44350, AT5G44550, AT5G44565, AT5G44568, AT5G44569, AT5G44578, AT5G44582, AT5G44630,
AT5G44770, AT5G44910, AT5G45190, AT5G45280, AT5G45360, AT5G45470, AT5G45475, AT5G45540, AT5G45690, AT5G45700, AT5G45720, AT5G45740, AT5G45745, AT5G45910, AT5G45920, AT5G45950, AT5G45973, AT5G46010, AT5G46080, AT5G46650, AT5G46710, AT5G46850, AT5G46874, AT5G46960, AT5G47060,
AT5G47160, AT5G47170, AT5G47400, AT5G47610, AT5G47730, AT5G47980, AT5G48200, AT5G48385, AT5G48490, AT5G48500, AT5G48515, AT5G48630, AT5G48657, AT5G48660, AT5G48800, AT5G48940, AT5G48970, AT5G48980, AT5G49015, AT5G49040, AT5G49050, AT5G49215, AT5G49250, AT5G49320, AT5G49370,
AT5G49470, AT5G49530, AT5G49800, AT5G49850, AT5G49900, AT5G50010, AT5G50011, AT5G50012, AT5G50090, AT5G50120, AT5G50150, AT5G50290, AT5G50780, AT5G50801, AT5G50860, AT5G50900, AT5G51055, AT5G51190, AT5G51360, AT5G51590, AT5G51880, AT5G51920, AT5G52090, AT5G52280, AT5G52430,
AT5G52740, AT5G52750, AT5G52840, AT5G52882, AT5G53020, AT5G53140, AT5G53144, AT5G53270, AT5G53410, AT5G53500, AT5G53570, AT5G53680, AT5G53740, AT5G53750, AT5G53940, AT5G54067, AT5G54240, AT5G54950, AT5G54980, AT5G55440, AT5G55507, AT5G55530, AT5G55560, AT5G55860, AT5G56040,
AT5G56050, AT5G56060, AT5G56220, AT5G56260, AT5G56365, AT5G56430, AT5G56440, AT5G56460, AT5G56480, AT5G56530, AT5G56570, AT5G56745, AT5G56790, AT5G56880, AT5G56890, AT5G56920, AT5G56990, AT5G57010, AT5G57060, AT5G57130, AT5G57150, AT5G57330, AT5G57500, AT5G57580, AT5G57910,
AT5G58000, AT5G58030, AT5G58375, AT5G58410, AT5G58610, AT5G58640, AT5G58880, AT5G59000, AT5G59050, AT5G59210, AT5G59360, AT5G59390, AT5G59450, AT5G59540, AT5G59770, AT5G59790, AT5G59830, AT5G60142, AT5G60150, AT5G60400, AT5G60590, AT5G60650, AT5G60720, AT5G60730, AT5G61190,
AT5G61330, AT5G61412, AT5G62080, AT5G62260, AT5G62576, AT5G62620, AT5G62660, AT5G62800, AT5G62820, AT5G62860, AT5G62890, AT5G62910, AT5G62960, AT5G63063, AT5G63135, AT5G63180, AT5G63220, AT5G63260, AT5G64030, AT5G64130, AT5G64190, AT5G64220, AT5G64320, AT5G64341, AT5G64342,
AT5G64343, AT5G64600, AT5G64710, AT5G65000, AT5G65005, AT5G65170, AT5G65300, AT5G65575, AT5G65600, AT5G65660, AT5G65687, AT5G65920, AT5G66211, AT5G66440, AT5G66550, AT5G66658, AT5G66710, AT5G66817, AT5G66820, AT5G66930, AT5G66950, AT5G67000, AT5G67090, AT5G67120, AT5G67350,
AT5G67460, AT5G67490, AT5G67550, ATB BETA, ATB' DELTA, ATBFRUCT1, ATBRXL2, ATC, ATCHX1, ATCHX8, ATCSA-1, ATCSLC08, ATCTH, ATE1, ATECP31, ATFP8, ATG18C, ATG18G, ATGP4, ATL4H, ATL5, ATL9, ATM1, ATMAK3, ATMND1,
ATMPK13, ATMYC1, ATNTH1, ATPMEPCRD, AtPOT1a, ATRX, ATSERAT3;1, ATTPS6, AtVEX1, ATXRCC1, ATZW10, AUG3, AUR1, AVA-P2, AVP1, B160, BAK1, BAM3, BAM4, BAP2, BARS1, BAS1, BBX13, BBX14, BBX15,
BBX16, BBX26, BBX28, BBX30, BBX8, BCA3, BCAT7, BCE2, BEE2, BEN1, BES1, BGAL16, BGLU16, BGLU6, BG_PPAP, bHLH121, BKI1, BLH7, BLI, BLT, BMY3, BOA, BOB1, BOP2, BPA1,
BPM1, BRCC36A, BRG3, BRL1, BRL2, BRL3, BRM, BRXL4, BSK5, BSK6, BSK8, BSL2, BTS, BUBR1, BXL1, bZIP16, bZIP2, BZIP27, bZIP4, bZIP5, bZIP52, BZIP53, BZO1, BZO2H3, BZS1,
CALS1, CAM8, CAND1, CARA, CASP, CAT2, CAT8, CB5-B, CB5-C, CBF4, CBSX5, CCP2, CDC20.4, cdc2cAt, CDF2, CDPK9, CENP-C, CESA9, CHIL, CHLI2, CHR38, CHX10, CHX18, CHX24, CHX3,
CHX9, CIB5, CID10, CID11, CID12, CID4, CIL, CIPK23, CIPK4, CKA3, CKB4, ckl5, CKS, CKX6, CLC-B, CLE16, CLE19, CLE22, CLE41, CLE42, CLE44, CLL2, CLPB2, CLPB3, CML42,
CMPG2, CNGC13, CNGC15, CNGC8, CO, COBL7, COI1, COL9, COR27, CP1, CP12-1, CP5, cpHsc70-2, CPK13, CPK28, CPR1, cPT4, cPT9, CRCK3, CRF1, CRF12, CRF4, CRF6, CRF8, CRK1,
CRK3, CRLK1, CRLK2, CRN, CRR1, CRR4, CRR6, CRT1, CRY2, CRY3, CSD2, CSLA02, CSLA10, CSY2, CSY5, CTR1, CUC1, CUL1, CUL2, cwINV6, CXE12, CXE17, CXE5, CYCA2;1, CYCA2;4,
CYCB1;4, CYCB1;5, CYCB2;4, CYCB3;1, CYCD3;2, CYCD3;3, CYCP4;1, CYCT1;1, CYCT1;4, CYP51G1, CYP702A8, CYP705A12, CYP708A2, CYP709B1, CYP710A4, CYP714A2, CYP715A1, CYP71A25, CYP71B12, CYP722A1, CYP76C3, CYP77B1, CYP78A8, CYP78A9, CYP79A3P,
CYP79C2, CYP96A9, CYP98A9, CYTC-2, D27, DA1, DAG1, DAG2, DAR2, DBP1, DCL3, DDI1, DEL2, DES1, DFC, DGK2, DGK5, DGL, DGR1, DHDPS1, DL1C, DMC1, DOF2, DPB, DREB2B,
DRNL, DSEL, DTA4, DUF6, DUR, DWA2, DXR, EB1a, EBS, EC1.3, EC1.4, ECA1, ECA2, ECIP1, ECT3, ECT5, EDA14, EDA21, EDA34, EFE, EHB1, EHD1, EIF4A-2, EIF4A1, EIN4,
ELF3, ELF4, ELIP2, ELO1, EMB1080, emb1129, emb1427, EMB1444, EMB1467, emb1692, emb2204, EMB2279, EMB2296, emb2731, EMB3006, EMB3011, EMB3105, EMB3123, EMB3144, ENGase85B, ENODL10, ENODL14, ENODL16, ENODL5, ENODL9,
ENT4, ENT6, EOL1, ERD4, ERD6, ERF104, ERF14, ERF7, ERF8, ESL1, ESP1, ET2, ETO1, EXO, EXO70D1, EXPA14, EXPA15, EXPA9, EXPB3, EXT3, F8H, FAB1C, FAD2, FAF3, FAF4,
FAP2, FAS2, FBH2, FBP, FBS4, FBW2, FC2, FDH, FDM1, FED A, Fh5, FH6, FIM1, FIP1[V], FKD1, FKF1, FLA6, FLC, FLD, FNR2, FOA1, FOLK, FQR1, FRA3, FRD3,
FRS4, FRUCT5, FTIP1, FtsHi1, FUR1, FUS3, FUT12, FUT2, FWA, FZR2, G6PD2, GA20OX3, GA2OX2, GA2OX4, GAE6, GAI, GALS1, GALT1, GAPC1, GASA5, GATA1, GATA12, GATA19, GATA27, GATA3,
GATA5, GATL10, GATL2, GATL4, GATL5, GBF4, GBF6, GCP2, GDU4, GEX1, GH9B8, GH9C3, GID1B, GID1C, GL3, GLIP3, GLIP6, GLR3.6, GLTP2, GLTP3, GLU1, GLX1, GLX2-1, GMI1, GolS4,
GONST4, GOX2, GPK1, GPP1, GR-RBP3, GRF1, GRF5, GRF6, GRI, GS2, GSL04, GSL1, GSL11, GSL12, GSL8, GSO1, GSTF10, GSTL1, GSTL3, GSTU22, GSTU25, GSTU26, GSTU3, GT2, GT72B1,
GTA2, GTE2, GTL1, GulLO4, GUS2, GUS3, GUT1, H2AXA, HA11, HA9, HAB1, HAM4, HAT1, HB-2, HB20, HB21, HB22, HB33, HBI1, HBP1, HCF106, HCF164, HCT, HD2C, HDA05,
HDG1, HDG7, HEB1, HEC3, HEMA3, HEMG2, HGO, HIR2, HIS4, HISN6B, HIT3, HL, HMGB6, HMGS, HO4, HON5, Hop1, HRB1, Hrd1B, HRS1, HS1, HSF1, HSP60, HSP70, Hsp70-2,
HSP81-3, Hsp81.4, HSP91, HTA11, HVA22B, IAA15, IAA18, IAGLU, IBR5, ICDH, ICK3, ICU2, IDD1, IDD11, IDD12, IDD14, IDD16, IDD7, IDH-III, IDH2, IDN2, INP1, IQD14, iqd2, IQD5,
IRT3, IRX15-L, ITPK4, J2, J8, JASON, JAZ11, JKD, JMJ18, KAN2, KAN3, KCO3, KINESIN-13A, KLCR2, KNAT5, KNAT7, KNU, KT1, KTF1, KUP6, KUP9, LAC8, LACS3, LACS9, LAG13,
LARP1a, LBD15, LBD16, LBD4, LBO1, LCBK1, LCR, LCR15, LCR21, LCR23, LCR24, LCR29, LCR31, LCR39, LCR40, LCR41, LCR42, LCR49, LCR57, LCR59, LCR68, LCR69, LCR82, LD, LEP,
LEW1, LGT8, LHCA4, LHCB2.1, LHT2, LHW, LINC1, LIP1, LNG1, LOG4, LOG5, LOJ, LOL1, LOX3, LOX4, LPP2, LPPbeta, LPPepsilon1, LPR2, LSM1B, LST8-2, LTI78, LUG, LUH, LUL4,
LUP1, MAKR3, MAKR5, MAN1, MAP70-2, MAPKKK5, MAPKKK6, MAPKKK9, MBD5, MBD9, MBR2, MC8, MCA1, MCM5, MED19A, MEE11, MEE21, MEE32, MEE40, MEE45, MEE47, MEE55, MEE59, MEE62, MEE9,
MEF21, MES15, MES5, MES7, MGH3, MIF2, MIR157a, MIR159b, MIR160b, MIR160c, MIR162a, MIR166d, MIR166e, MIR168a, MIR172d, MIR393b, MIR395e, MIR395f, MIR397a, MIR399a, MIR407, MIR417, MIR418, MIR776, MIR829,
MIR839, MIR845a, MIR849, MIR862, MIR866, MKK5, MLO10, MLO12, MMT, MNS2, MOD1, MOL1, MOS11, MP, MPK1, MPK4, MS1, MSD1, mSFC1, MSI1, MSL6, MSL9, MT2A, MT2B, MTA,
MTHFR1, mtLPD2, MTM1, MTO2, MTO3, MUB1, MYB100, MYB101, MYB11, MYB111, MYB113, MYB118, MYB13, MYB14, MYB17, MYB20, MYB22, MYB25, MYB3R2, MYB49, MYB50, MYB59, MYB61, MYB69, MYB84,
MYB92, MYR1, NAC005, NAC014, NAC028, NAC044, NAC045, NAC047, NAC050, NAC052, NAC053, NAC057, NAC062, NAC073, NAC075, NAC077, NAC080, NAC085, NAC097, NAC100, NAC103, NAC2, NAC3, NADP-ME3, NADP-ME4,
NAF1, NAGS2, NAPRT1, NAT7, NCLPP7, NdhN, NDPK2, NEK2, NEK5, Nek7, NET1A, NET1C, NET1D, NF-YA5, NF-YB12, NF-YC8, NFU1, NFU3, NHL25, NIH, NIK1, NIK3, NIP2;1, NKS1, NLP7,
NOI, NOL, NP3, NPGR2, NPH4, NRAMP1, NRAMP2, NRAMP3, NRB4, NRPB3, NRPB6A, NRPD1A, NRPD2A, NRPD7, NRS/ER, NRT1.8, NRT2.6, NST1, NTL, NTL9, NTMC2T6.1, NUDT5, NUDX15, NUDX25, NUDX27,
NUP1, NVL, OBP3, OCT5, OEP7, OFP12, OFP5, OLEO3, OMT1, OPS, OPT3, ORC3, ORP4C, OS9, OVA1, OVA2, OXS3, PAB1, PAC1, PAD3, PAHX, PAP1, PAP13, PAP17, PAP19,
PAP2, PAP20, PAP25, PAP29, PARP1, PBC2, PBE1, PBL1, PCB2, PCL1, PDE135, pde194, PDE345, PDIL1-5, PDV1, PECT1, PEI1, PEN1, PEPC1, PERK1, PERK8, PEX19-1, PFA-DSP1, PFA-DSP2, PFK5,
PG1, PGA4, PGIP1, PGL4, PGL5, PHB, PHB3, PHB7, PHP, PHT3;3, PHV, PHYB, PHYE, PI, PID, PID2, PIF7, PIL2, PIN3, PIN4, PIN6, PIP1;5, PIP1C, PIP5K2, PIPK10,
PIRL1, PK1B, PKT3, PLA-I{beta]2, PLA2-ALPHA, PLC8, PLE, PLL1, PLL4, PLT2, PMD2, PME31, PnsB2, PnsB4, POL, POLGAMMA1, POLGAMMA2, POR C, PP2-A1, PP2-A13, PP2-B14, PP2-B7, PP2CA, PPa2, PPAN,
PPC1, pPLAIIIbeta, PPX2, PRA1.G2, PRAF1, PRF1, PRK4, PRL1, PROT2, PRR9, Prx37, PSAG, PSD, PSK1, PSY1R, PTAC18, PTF1, PTL, PTR6, PUB17, PUB22, PUB29, PUM11, PUM13, PUP5,
PUX3, PUX4, PWD, PWP2, PXY, PYD1, PYL4, QRT1, QUL2, RABA1c, RABA1d, RABA4B, RAD23D, RALFL13, RALFL3, RALFL33, RAP2.4, RBL14, RBL2, RBP47C, RCI2A, RD26, REM22, REV, REV1,
RGF5, RGLG2, RGXT1, RHA2B, RHA3B, RHB1A, RHC2A, RHD1, RHD3, RHF2A, RHM3, RHS19, RIC7, RIN4, RING, RIP2, RIP4, RKP, RLP38, RLP46, RLP56, RNEE/G, RNS3, ROP9, ROPGEF11,
ROPGEF13, ROPGEF2, ROPGEF5, ROPGEF9, RPF3, RPK2, RPL, RPL12-B, RPN10, RPS17, RPS2, RPS28, RPS4, RPT4A, RPT6A, RR2, RR22, RRP41, RRP41L, RRS1, RTFL18, RTFL2, RTL1, RTNLB3, RUL1,
RVE2, SAC3A, SAC51, SAG13, SAM1, SAMTL, SAP130a, SARK, SBT4.12, SC3, SCA3, SCAB1, SCL3, SCO3, scpl10, SCPL15, scpl20, SCPL45, scpl47, scpl50, SCPL7, SCY1, SDG11, SDG16, SDG37,
SDH8, SEC8, SECA2, SEOR1, SEP4, SERK1, SERK2, SETH6, SFC, SFH3, SFP1, SFR6, SGR9, SHA, SHN1, SHP1, SHP2, SHW1, SIG2, SIGA, SK1, SK4, SK41, SK8, SKIP2,
SKIP5, SKS1, sks12, sks18, SLD2, SmD3, SNAP29, SNAP33, SNF4, SNF7.2, SNL5, SNOR105, SNRK2.10, SOB3, SOG1, SON1, SOS3, SP1L2, SP1L4, SPC98, SPDS1, SPI, SPK1, SPL, SPL10,
SPL15, SPP2, SPPL3, SR34b, SRF5, SRF7, SRG1, SRO2, SRP3, SRS3, SRS5, SS2, SSL1, STK, STM, STP6, STT3A, SUC1, SUC5, SUF4, SULTR2;1, SUMO5, SUR1, SUS3, SUS6,
SUT2, SUT4, SUVH1, SUVH5, SVL1, SWC2, SWEET9, SYP112, SYP21, SYP23, SYP31, SYP42, TADA, TAF2, TAPX, TAS1B, TASIR-ARF, TBL14, TBL26, TBL32, TBL36, TBL42, TCH4, TCP20, TCX2,
TED4, TET5, TET9, TFL1, TFL2, TGA6, TGG1, THY-1, Tic20-IV, Tic32-IVa, TIFY8, TIM17-2, TIR1, TKPR2, TLP3, TLP9, TMKL1, TMT1, TOC120, TOC132, TOM22-V, TOPP6, TPPH, TPR16, TPR2,
TPS5, TPS7, TRFL6, TRM13, TRM14, TRM15, TRM24, TRM26, TRM31, TRN2, TRP1, TT12, TT16, TTL, TTL1, TUA1, Tudor2, U3B, UAP56a, UBC20, UBC30, UBC31, UBC35, UBC6, UBL5,
UBP15, UBP18, UBP1A, UBP23, UBQ1, UBQ10, UBQ3, UCC2, UGE1, UGE3, UGP1, UGT71B5, UGT71C3, UGT72B3, UGT72E2, UGT75B1, UGT76C2, UGT78D3, UGT85A1, UMAMIT1, UMAMIT22, UMAMIT31, UMAMIT41, UNE12, UNE9,
UPL4, UVR3, VAL3, VAM3, VAMP713, VDAC2, VEL1, VGDH2, VHA-A2, VHA-A3, VIP4, VLN2, VLN4, VOZ1, VPS15, VPS26B, VPS28-1, VPS34, VPS41, VPS46.1, VPS46.2, WAKL10, WAV2, WHY3, WIH1,
WIP3, WOL, WOX13, WOX14, WOX4, WOX8, WPP1, WPP3, WRKY20, WRKY21, WRKY27, WRKY31, WRKY32, WRKY39, WRKY4, WRKY59, WRKY65, WRKY66, WRKY70, WRKY8, XBCP3, XI-I, XIG, XTH7, XTH8,
XYL4, XYLT, XYP2, YAB2, YSL8, YUC9, ZAT11, ZCF61, ZIF1, ZIP1
